Phenotype: white spotting
Species: Mus musculus
Database: Mouse Genome Informatics, Mammalian Phenotype annotations of single-gene genotypes
Description: the appearance of patches of white fur
Identifier: MP:0002938
Parent terms: is a abnormal coat/hair pigmentation
Child terms with annotated genes: belly spot (98); head spot (17); variable body spotting (25)

Genes whose perturbation gives this phenotype (30):
- Adamts20 (ADAM metallopeptidase with thrombospondin type 1 motif 20): Adamts20<bt-2H>/Adamts20<bt-2H> PMID:10614578; Adamts20<hip>/Adamts20<hip>; Adamts20<bt-4J>/Adamts20<bt-4J>; 1 more
- Ap3b1 (adaptor-related protein complex 3, beta 1 subunit): Ap3b1<pe>/Ap3b1<pe>
- B3glct (beta-3-glucosyltransferase): B3glct<tm1b(KOMP)Wtsi>/B3glct<tm1b(KOMP)Wtsi> PMID:31600785; B3glct<tm1.2Nari>/B3glct<tm1.2Nari> PMID:31600785
- Ednrb (endothelin receptor type B): Ednrb<tm1Ywa>/Ednrb<tm1Ywa> PMID:8001159; Ednrb<s>/Ednrb<s-13Pub>; Ednrb<s-17FrS>/Ednrb<s-17FrS> PMID:9371807; 38 more
- Eif3c (eukaryotic translation initiation factor 3, subunit C): Eif3c<Xs>/Eif3c<+>; Eif3c<Xs-J>/Eif3c<+>
- Ercc2 (excision repair cross-complementing rodent repair deficiency, complementation group 2): Ercc2<tm2(ERCC2)Jhjh>/Ercc2<tm2(ERCC2)Jhjh> PMID:11950998
- Ets1 (Ets proto-oncogene 1, transcription factor): Ets1<vs>/Ets1<vs>
- Evta: Evta/?
- f: f/f PMID:5929249
- Fk (fleck): Fk/Fk<+> PMID:5749972
- Gpc3 (glypican 3): Gpc3<tm1Arge>/Gpc3<tm1Arge> PMID:11846487; Gpc3<tm1Arge>/Y PMID:11846487; Gpc3<tm1Arge>/Gpc3<+> PMID:11846487
- Kit (Kit proto-oncogene receptor tyrosine kinase): Kit<W-39H>/Kit<+> PMID:10932191; Kit<W-40H>/Kit<W-40H> PMID:10932191; Kit<tm3Ber>/Kit<tm3Ber> PMID:15067126; 39 more
- Kitl (kit ligand): Kitl<Sl-pan>/Kitl<Sl-pan> PMID:7683280; Kitl<Sl-pan>/Kitl<Sl-pan> PMID:7533739; Kitl<Sl-17H>/Kitl<+>; 8 more
- Lmx1a (LIM homeobox transcription factor 1 alpha): Lmx1a<dr-kjmi>/Lmx1a<dr-kjmi> PMID:17019651; Lmx1a<dr-sst>/Lmx1a<dr-sst>; Lmx1a<dr-6J>/Lmx1a<dr-6J> PMID:10444330
- M6.9.5Djba: M6.9.5Djba/M6.9.5Djba<+> PMID:14499351
- Mcoln3 (mucolipin 3): Mcoln3<Va>/Mcoln3<+> PMID:12209292; Mcoln3<Va-J>/Mcoln3<Va-J> PMID:4557539; Mcoln3<Va>/Mcoln3<Va-J> PMID:4557539
- Mitf (melanogenesis associated transcription factor): Mitf<mi-enu5>/Mitf<+> PMID:15081122; Mitf<mi-Mhdabcc2>/Mitf<+> PMID:15081122; Mitf<Mi-wh>/Mitf<+> PMID:4392283; 11 more
- Myo10 (myosin X): Myo10<m1J>/Myo10<m1J>; Myo10<m1J>/Myo10<m1J> PMID:29229982; Myo10<tm1a(KOMP)Wtsi>/Myo10<tm1a(KOMP)Wtsi> PMID:29229982; 1 more
- Nano (nanomouse): Nano/Nano<+>
- Pax3 (paired box 3): Pax3<Sp>/Pax3<+>; Pax3<Sp-5H>/Pax3<Sp-5H>; Pax3<Sp-6H>/Pax3<Sp-6H>; 3 more
- Pax6 (paired box 6): Pax6<Sey-2H>/Pax6<+>; Pax6<Sey-3H>/Pax6<+>
- rg: rg/rg
- Rgsc1246: Rgsc1246/Rgsc1246<+>
- Rpl24 (ribosomal protein L24): Rpl24<Bst>/Rpl24<+> PMID:8589526
- rs (recessive spotting): rs/rs PMID:4392283
- rslk: rslk<2J>/rslk<2J>
- Rw (rump white, inversion): Rw/Rw<+> PMID:4392283
- Sls: Sls/Sls; Sls/Sls<+>
- Snrnp40 (small nuclear ribonucleoprotein 40 (U5)): Snrnp40<swp>/Snrnp40<swp> PMID:31427773; Snrnp40<em1Btlr>/Snrnp40<swp> PMID:31427773
- Xls: Xls/Xls<+>

Further genes annotated to more specific terms (94):
Alm, Arb2a, bhv4, Bswt, Cop1, crsp, Dlp2, Dock7, Dsht, Dwh, Edn3, Eef1a2, fc, Frem2, Fscn1, Gem184, Gena160, Gena172, Gena26, Gli3, Gn, Gpr161, Gtf2ird1, Hcfc1, hs,
Idc, m5Sapc, Magoh, Mhdaali029, Mhdaali19, Mhdaali20, Mhdadcc2, Mhdakta19, Mhdasco7, Mhdawbs011, Mhdawbs1, Mhdawbs3, Mhdawbs5, Mut1556, Mut607, Mysm1, Nsdhl, pbdl, Pcbd1, Pfas, Ph, Plxnb2, Pole4, Ptch1, Pxdn,
Rack1, Rec9, Rgsc117, Rgsc1461, Rgsc1513, Rgsc1520, Rgsc1545, Rgsc1554, Rgsc1742, Rgsc1843, Rgsc1855, Rgsc269, Rgsc396, Rgsc71, Rgsc713, Rgsc803, Rpl38, Rps19, Rps21, Rps7, Ruvbl2, Sema4c, Shmu, Skax7, Skc42,
Skc43, skc44, Snai2, Sox10, Tas2, Tas4, Tas6, Tbx10, Themis, Tks, Tm26, tmgc17, Tmgc19, Tmgc21, Tyr, Vss, Wbct, Whto, Zic2
